Transcription factor: ZNF19 (zinc finger protein 19)
Species: Homo sapiens
Database: ChEA3 tissue library, lymphatic
Content: genes co-expressed with the factor in samples of this tissue

Co-expressed genes (300):
AC025335.1 SUGT1P3 RP11-119D9.4 TPTE2P2 RP11-495P10.10 ENPP7P4 OGFOD2 AGAP5 HLA-L BCLAF3 FOXN3 KDM8 PDXDC2P GTF2IP7 SRP54-AS1 RP11-84A14.6 ERICH6 ORAI3 SPTLC1P1 JRK BPI TRIM17 LASP1NB CCDC192 DNAAF4
DET1 SUZ12P1 TMEM191C ERCC4 RP11-274B21.13 CEP164P1 TMEM231 CCDC200 HEATR4 FER1L5 RPL23AP34 PARGP1 ZC3H10 HLA-DQB2 FBXO24 ZNF891 VMA12 RP11-295P9.13 ARMH4 RP11-308D16.2 RFX4 ZNF154 RP11-574E24.3 NKAPP1 EIF4ENIF1
SLC50A1 IDI2 ZFP90 RP11-141C7.2 RP11-484L7.1 BMS1P2 ZNF718 IFT38 GAPDHS ZNF778 CSNK1G1 RP11-795F19.5 CCDC180 SLC68A1 RP1-302G2.5 RP11-128B16.5 RP11-458D21.5 NBPF1 AC016582.2 BMS1P4 POLR1HASP RCN1P2 ZNF322 HCG22 DCP1A
RP11-505K9.4 CCDC150P1 RP11-402G3.3 RPL23AP87 ZNF518A SERGEF TRGV1 GPR79P AC008132.13 MRPL35P3 RP11-382B18.5 AC009120.3 C16orf82 CXorf51B RP11-402G3.5 CD99P1 HSFY2 DEFB109B RP11-343C2.7 ANKRD20A5P PZP2P RIOX1 CST13P CATSPERZ MOCS3
LINC00674 LINC00680 TRPC5OS H2BC1 ANKRD18CP PDZK1P1 AC005779.2 CENPBD1P SCAMP1 RNY4P13 TSSK1B PPP1R2B OR5BK1P RP11-58E21.1 AC096579.13 AC004381.8 CPT2 TUBA3C GNRHR XX-FW81066F1.2 AC007875.2 PFN1P3 RP5-937E21.8 CTD-2666L21.1 RBBP4P2
AC000095.12 KIF27 SDHAP1 AC010980.2 GS1-259H13.13 RPL23AP53 ALG1L2 RNASE11 STRIP1 RP3-511B24.5 DEFB109D RP3-449O17.1 KCNJ13 AF011889.5 EEF1DP2 TMC3 TPTE KNOP1 USP3 BMS1P7 GUSBP2 RP11-123K3.4 HCG27 SLC71A3P SMURF2P1
PFN1P4 CTD-2547E10.6 RP11-419C5.2 RP11-504P24.3 RPS21P4 TBC1D14 ZNF383 CTD-2313N18.7 RP11-23J9.6 PPP1R2P1 CCDC196 CREB1 RP11-50E11.2 SLC30A5 SMIM2 RP11-407P15.1 R3HDM2 VPS11 AC010547.9 MRPS31P5 RP11-111F5.5 ADRB3 AC093642.5 INSL6 RP11-690I21.3
SUGT1P1 RP11-113D6.10 RP11-262H14.11 ZNF550 WASHC2EP FUT4 RP11-303G3.6 ADAM7 RP1-283E3.4 AGO2 RP1-172N19.1 PGBD4P3 ENPP7P1 RP13-33H18.1 GS1-600G8.4 NUPR2 ESRRAP2 CASP8AP2 PDPK1 CTB-161M19.2 ZBTB45P1 FDPSP7 RP11-574K11.31 GLUD1P2 RP3-465N24.5
RP11-27I1.4 XXBAC-BPG32J3.20 RP11-6B6.3 ZNF23 CDIPTOSP ALX3 RP11-343C2.9 NUDT3 LRRC37BP1 FAM238A CSPG4P5 PDPK2P INHCAP PPP1R2 FAM236A MRPS31P4 RP11-392E22.5 RP11-885B4.2 RP11-96L14.7 ZBTB45 DCUN1D2 MIPEPP3 CCDC179 ATE1OSP TIMM23B
PSPC1P1 RP11-756A22.7 RP11-23J9.7 FIGNL2 C10orf143 C2orf92 CSPG4P11 TUBA3E PFN1P8 NBPF5P TRIM26BP RP11-43F13.1 RP11-369J21.13 CFAP99 RP11-177B4.1 LA16C-306E5.2 SLX4 RNF103 FAM53C UBE2Q2P1 CH17-472G23.2 RP11-249L12.1 OR7E47P RP11-55J15.2 ACYP2
PKD1L3 RP11-73B2.6 RP11-206L10.8 TRGV2 RP11-252A24.2 PIGBOS1 TDH MCHR2 RP11-453E17.3 GFOD3P GCSHP3 RP11-322N21.2 PAIP2 ATG9B LRRC7 ULK4P2 BMS1P3 RP4-614O4.11 SPNS1 HMGB3P20 LRRC8B RP11-1223D19.1 RP11-291L22.9 STARD5 RP1-37E16.12
RP11-274B21.2 NR2E3 NOL12 RP11-6L6.2 RP11-763B22.3 RP11-104G3.2 HAUS5 HAPSTR1 THUMPD3 PFN1P6 OR8T1P ABHD16A ZNF785 ZNF705EP TEX21P MATN1 ZNF969P WHAMMP3 WASHC2FP RP11-403I13.9 RP11-403I13.4 AC007272.3 EFR3B SUGT1P2 ST3GAL1P1
